Gene list: intermediate stratum of r4Ve
Species: Mus musculus (genes given as human orthologs)
Database: Harmonizome dataset Allen Brain Atlas Adult Mouse Brain Tissue Gene Expression Profiles
Set type: tissue
Association: gene-tissue associations by differential expression of gene across tissues
Measurement: gene expression by in situ hybridization

High expression (640):
GGA3, KLK7, DDX52, MS4A5, SLC10A3, RECQL4, AZGP1, GLS2, SALL4, SCGB3A1, RINL, KCNJ1, ERAL1, LDAH, FUT9, UBE2R2, TCAIM, DMGDH, PDE12, FMO3, TYW2, GSTM3, RUVBL2, MPC1, MRE11,
ARHGAP15, GMPR, ACAD9, CAPRIN1, TRIM72, GATA1, BCL2L14, STK31, POM121L2, SS18L2, TMEM87A, EPHB2, GPATCH11, OSBPL7, TRMU, BRF2, FAIM2, CYP7A1, OGDHL, UFSP2, BLOC1S5, PLEKHN1, WARS1, PTRHD1, ZNF367,
TRMT10C, BTBD2, SELENOO, CAND1, RIC3, UBR1, URB2, LRBA, MRPL20, GPR143, BRI3, MRS2, AGAP1, TIMM9, CHMP3, PALS1, CCDC174, LRRC61, USP8, DRC2, MPLKIP, C1QBP, LRRC27, ZNF354B, FYTTD1,
NSD1, TBC1D2B, BABAM1, PSTK, MRPL52, STAM, C1R, LRRC71, BBS2, AMER1, RASSF4, TMEM80, ACAD11, ZNF444, ZBTB25, SMAD6, MOB2, PPA1, TEX2, OR8D4, CDKL1, KATNIP, SLC7A7, AEN, IDH3B,
PIGB, SEC23IP, MSH2, NOD1, ZNHIT1, CHPF, LRRC3C, OR13G1, TMEM184C, WASHC3, ALKBH6, PLEKHH2, EXOC2, SLC16A1, TLR8, NDUFAF7, OSTN, LIPE, FKBP2, MVB12B, LARP7, KLC1, PAIP1, ENO3, DNAJC27,
IVD, IGSF23, RGP1, PARD6A, TYMS, CALR, LYSMD1, OR10W1, RNF212, B9D1, TTK, CNNM2, SIX6, FGF16, ENAH, MRPS10, QTRT2, DACH2, WDR7, HAS3, SLC10A6, SIGLEC8, PSMC2, EIF3J, UQCR10,
LIPF, PID1, FDX1, NAALADL1, USP44, NDUFA5, PHF21A, GSDMD, DMXL1, ASAH2, RNASEH1, LAMTOR2, RDH14, TXNDC16, COG6, RASSF5, UNC5A, LENG1, MRPL34, ZDHHC3, AOC2, KLRD1, PEX16, SUCNR1, DCUN1D4,
MAP3K4, CDX4, NR1H2, NAP1L4, THEM6, CD109, TATDN1, PGP, KRT73, PPP1CB, KRT222, COX6B1, QTGAL, NIPA1, DNMT3B, MARK1, GPR107, MCF2, HTRA2, MSANTD3, SENP5, RRAGB, GTPBP3, MECOM, PSMD7,
SEC31A, TTBK2, SHLD1, APOL2, DRG1, KIFC3, TNFAIP3, NXPE2, NDUFAF4, KDM6B, UGGT1, CSTF1, ZNF169, PRKAR2A, COL14A1, PCDHB1, MYLK4, CCDC43, GIMAP1-GIMAP5, DIPK1A, ACBD3, ODF1, PIGG, PANK4, KCND1,
MRPL18, PSMC1, SPATA21, ZNF274, OSM, TAF6L, ZNF654, TCEANC2, ITPR2, PRMT3, CD151, AARS1, SLC9D1, DDX59, SCO1, TTC9C, ETHE1, SSBP1, ZDHHC1, SVOPL, ZFP1, ZNF519, ZNF326, SFTPC, EXOC3L1,
MEGF11, ACYP2, GLRX3, GAS2L1, THOC7, MIA2, DOCK11, ASIC5, MON1A, DDX21, PPIP5K2, GALNT12, CCDC42, HPD, ZNF804B, FASTKD1, SNX14, TRNP1, ZCCHC2, BICD2, PSMF1, NR2C2AP, MMEL1, ORC4, GPR180,
MTERF3, COPRS, SPAG4, TRPV6, TLR5, MMP13, SLC30A9, SYMPK, MBNL1, CUL9, FBXO7, RXFP4, HDHD3, ERCC5, GADD45GIP1, NKIRAS1, TRMT2B, AIMP1, MRPL47, PLPP5, TBC1D15, GULP1, NUAK2, DUSP28, KNOP1,
ALG1, MVB12A, MRM3, NUBP1, SLC25A39, SDR39U1, CA1, POFUT2, ARL14EPL, RAD1, KCNH2, STX6, BPIFC, ABCB9, RMP64, KLK14, CCDC68, G0S2, VWA2, PAIP2B, UMODL1, GMNN, IARS2, TRMT1L, KIAA2013,
SHISAL2B, NIPA2, C10orf88, LRPPRC, TET2, MRPL13, NDUFAB1, TICRR, ZNF704, RHOJ, GLRA4, NUDT5, ENPP4, OCEL1, TMEM260, FSIP2, ITGB4, CCDC126, LATS1, EEA1, NAA50, CUEDC2, NCCRP1, PRMT9, LGALS2,
SGCB, OVCH2, MRPL54, POLRMT, LRRCC1, NPC1, OSGEPL1, SIK3, PTH, RNF113A, ACTL7A, ESRRG, BTNL9, SNRNP48, KCNQ2, MPC2, IPO4, TM2D1, TLK2, ANKRD34B, SIN3A, CNOT2, GGPS1, KIF5A, GRSF1,
METTL15, GJA3, ERMP1, PHKG2, TRAP1, ZFAND2A, DENR, STARD9, SAE1, PLA2G4A, SYT3, RADX, NDUFB2, NDUFA3, CEP43, PIGO, YTHDF3, NKRF, FHDC1, UBE2M, HAGHL, LIMS1, NSD2, EPHA10, ZNF398,
LSM3, ADAMTS3, APOO, GPX2, TMEM126B, C16orf54, TAMM41, SIAE, DDX10, NIF3L1, CAB39, TIRAP, EDA2R, RAB32, NT5C1A, GATC, GAS6, ARL14EP, EIF4E2, MECR, PGS1, KIAA0040, TMEM102, CPD, CASP14,
VGLL1, CIAPIN1, PHOX2B, NPLOC4, PHLDA2, SMG8, ZNF707, RNF128, SCN1A, CPTP, SLC25A12, LYPLA2, MAPK8IP1, CIBAR1, TEDC1, NOXRED1, JAKMIP2, CA5A, TMEM252, MRPL46, TMEM25, PTPRCAP, TSPAN12, KYAT3, TMEM151B,
FBXO40, INSR, HHATL, SOX11, EIF2AK1, PDCD2L, WWP1, TMEM208, TRIM37, CPEB3, RASEF, SCML4, CAT, FBXL8, SNAP47, SP7, DYNLT2B, TAS2R60, SLC25A25, HCCS, CLCN6, RTKN2, NEK9, NDUFA10, CC2D1B,
RPL4, ZFP91, CABLES2, BRD7, GTPBP10, BEND6, MAP1LC3B, ADAM23, MFN2, TIMM23, QRSL1, GPR137, HAAO, TTC39B, FANCM, CFAP221, BDP1, BCL6B, ACO2, EPM2A, RNF152, SLIRP, RPAIN, RP1, TRAPPC8,
FBXO5, TIGD4, FBXO33, IL7R, SCRT1, LLGL1, DDX47, OR3A3, NCKIPSD, PCYT1A, MRPL3, PLCL1, CCDC186, RNF157, IRAG2, PNKD, SNRPN, HPDL, PRR14L, CLMB, SNN, COX14, PHF6, HAT1, GNE,
SLC38A12, PGAP6, DCAF15, ZDHHC19, PTGES3, TDP2, ALS2CL, ITPKB, ADAMTS17, SEPTIN2, PIKFYVE, ABCC2, FANCA, MARF1, MEN1, C4orf50, KCNJ11, HECTD1, RNF34, RPA2, SOX21, RND2, ARHGEF40, TDRP, GLB1L,
NFS1, MSX2, GLIS2, FES, MCCC2, YJU2B, ADAMTS7, ANAPC2, SPICE1, LRRFIP1, RND1, SUCLA2, CNTN6, PADI4, VWA8, HEMK2, PRELID3A, IFNB1, RPP30, CLN8, PHF1, SLBP, CSNK1G2, DHPS, CAPRIN2,
PPP1R14A, TMEM120A, SHC4, TCHP, METTL4, NT5C3B, VPS41, VSIG10, LOC101928220, FTSJ1, NXPE3, NCS1, GTF2H4, ABRAXAS2, IGHMBP2, PFKFB3, ATAD2B, NOM1, FBXO11, WNK1, MRPS2, FBXL15, NICN1, CCDC85B, ATG2A,
TIMM10, EEF1AKMT2, NUFIP2, FOXD2, KIF2B, DEXI, PSMC3, TTC23L, ITPKC, B3GALT5, PDHB, TMEM106A, CCDC102A, SAMM50, HMGXB3, SACM1L, SLC29A2, SMIM19, OCIAD1, SLC24A2, TSEN54, GABPB1, ADORA3, SDHD, MICU3,
PPP2R2D, SPR, MEP1B, AKT1, MAP2K7, WDR48, IL1A, DIS3L, DDX49, SCN4A, BLTP3A, CSNK1D, AMPH, S100A14, FAM135A

Low expression (383):
BSPRY, UCMA, LRRC40, ZDHHC23, CD300E, PDE6A, PLAC1, SEC63, MCM3, SH3BP2, UHRF1, OR4K2, RAD51D, GFPT2, TMEM95, RETN, CCNG1, OR52I2, RASSF1, ZPR1, RBP4, KMO, LRRC18, RAB5C, NUPR1,
PSMB8, FAT4, TOR4A, NEMP1, P3H3, FRMPD2, LPCAT3, EMC2, KRI1, CCSAP, LYSMD3, CRIP1, CYYR1, MLF2, OTUB2, PIP5K1B, TMEM144, HSD3B7, RAD51AP1, PDZD11, C19orf25, SMC4, LIF, CASP8, LIPG,
GPR132, LLGL2, CYP20A1, TMEM168, ZC3H10, ENOX1, GATA2, SMTNL2, UNK, LRRK2, INPP1, POLR3H, PCDHGA12, RFLNB, CYB5B, MARVELD1, PLOD2, ESM1, MYOD1, TMEM119, CYRIA, FBP2, WIPF1, TRPC7, CCL2,
AP5M1, SPNS3, FOS, C1QTNF9B, NFU1, MRGPRX4, KLK12, CSF2RA, LYPD5, IYD, ZNF354A, RGL3, LHX2, LIX1, MED7, NR3C1, SLCO2A1, FGD6, CLDN8, TSPAN10, ALG3, CXCL13, GIN1, SARDH, OSBPL3,
POU2F1, LSM6, SLTM, PLEK2, NECAP2, RNPC3, SYT1, CTNND1, SGIP1, CCL25, GNPAT, TM9SF1, PNLIPRP2, SUMO2, TBC1D21, KRT39, VSIR, CYP26A1, FCER1G, NDST1, HNRNPF, GPR26, CRY2, LMO2, SSR3,
CALHM5, MTMR9, CUL2, KRT81, LYG1, MOGAT2, TMEM248, MATN4, RFX3, GPX7, PSME1, KCNG3, OSGEP, SLC17A4, COL22A1, RASL11A, KRT8, KLF4, FHIT, STK32B, PSMG3, GPC6, TMEM109, UQCRQ, GCAT,
MBL2, NXPH3, AMACR, SLC16A11, EBP, XPO1, RNF169, POF1B, EPOR, CINP, FASLG, SQOR, CCNB1, CBX2, ARL4A, MARCKSL1, TXNDC11, FIZ1, TGFB1I1, CEMIP, RNASE13, ASF1B, TOP2A, CCL24, IGSF8,
SLC25A38, EFNA5, IGFBP5, HOXC12, TMEM185B, PLIN2, FANCC, H2AC15, OCIAD2, PELI1, SNRNP70, MAGEH1, MAS1, FYN, FBLIM1, TSNAX, TTLL3, MMD, USF1, MFGE8, DAB1, OPLAH, GLDC, TGM4, SERGEF,
ZFP36L1, SPINT1, ZNF778, LYRM9, RPAP2, CRP, CD86, C1QC, RAMP1, DGKG, F3, CAV3, TP53RK, TOM1, SURF4, MID1IP1, ACSS1, TBC1D16, C3AR1, SYPL2, SOX2, SERPINA1, FERMT1, ETV4, PDX1,
MAML3, DHRS4, ADAM29, PLAC8L1, DLGAP1, GPR146, L3MBTL3, GTF2H1, GALNT15, ARHGAP17, LSM2, VPS28, DAGLA, ZNF865, CCN4, SLC5A9, SPATA4, ADAMTS8, PCDHA7, EFHB, SLC36A2, LAMC1, EXOC6, CCN1, SPMAP2L,
UGT2A2, PARD6B, SLC26A11, ARPP21, DHX33, EFNA2, MKI67, ARX, CIMIP5, NCOR1, ETV5, KDM4B, SELENON, MTERF4, KITLG, B3GALT2, KDM6A, SMAGP, FCGR1A, ATP6V0A4, LZTS3, WDR64, CYP7B1, RBM39, PER1,
SERPINB4, SERPINB13, MMP3, E2F1, UNC5D, IL13RA1, PROC, SNX33, RFX6, ACAP3, GDF6, ARPC1B, SDCCAG8, CD37, SHMT1, OSR1, ZC3H6, IL10RB, SAR1A, STON1, C9orf43, TMEM97, LCN2, RBPMS, RHOBTB2,
CXCL12, EFHD1, POLR1G, RBBP8, PLB1, CLDN18, NOX4, DCDC2, PIERCE2, CNOT3, C1QTNF2, PEAR1, MTPN, CD19, IFIT1B, FOXF2, MACROH2A1, REG3G, FARS2, LYPLAL1, FGB, NOS3, SLC12A7, ANO9, GBP7,
ILK, HPS1, PRKAR2B, C5AR2, OR11L1, MYLIP, SLC6A6, SUCO, SHTN1, RNFT2, CYP1A1, MFNG, POMC, SLC46A2, PDLIM5, GRHL1, MTX1, KCTD4, ARR3, FBXO8, CLMN, THAP1, SVBP, RORB, NTM,
MOV10, RTN4RL1, C2, MPO, IL34, PPEF2, RCC1, TIFA, CCDC27, LRATD1, ARF3, ZIC2, GOLGA2, NFIX, GRK5, CDH11, HYAL1, PKNOX2, CMIP, MIMS2, VAX1, PIP5K1A, SLC16A13, HMGCS2, RFC3,
CNFN, ZEB2, CD3D, DPF1, MYD88, GRIK3, CMSS1, FBXL6
